# KLF4 (KLF transcription factor 4)

Organism: Homo sapiens
Source: ChEA3 tissue library, heart
Content: genes co-expressed with the factor in samples of this tissue

Co-expressed genes (300):
DUSP1, CSRNP1, RHOB, THBD, TAMALIN, APOLD1, DLL1, NR4A1, IFNGR1, ZFP36, PLPP3, STOM, PMP22, PLA2G5, CYTH1, HEYL, ESAM, ADPRH, FAM107A, GSN, DCN, LYRM1, TCIM, FES, SPARCL1,
SLC19A2, TNXB, TDRD10, MAP3K6, CKM, VSIG2, PCDHB4, CD55, RASSF1, TNS2, NRN1, UBE2B, GRK5, ITPRIP, NOD2, BCL2L2, MAFK, PITPNM2, LCP2, ARHGAP27, LMBRD1, LTBP4, PTGDS, FGL2, S1PR1,
UBE2D4, NFE2L1, RGCC, MCL1, CD58, HLA-E, ARMH3, CH507-42P11.8, SMTN, CH25H, USP2, DLL4, DBNDD2, RGS1, BIRC3, FOSL2, PLPP1, PNPLA2, ANKRD9, HLA-DPA1, ATP1A3, HADHB, NR4A2, CHPT1, CX3CL1,
SLC43A3, HSPB8, NDRG1, CRYAB, HBEGF, PRKAG2, C11orf96, DIPK2B, CSGALNACT1, MT-CYB, CDK18, LIMS2, TM2D3, MPC1, SGCA, HSF4, ALS2CL, INPP1, PTGER4, DUSP8, PHYH, SLC8B1, SLC6A1, CMPK2, SLC25A28,
UBE2D1, SGCG, CLEC3B, PPTC7, LYNX1, EIF1B, CMC4, CAV2, CKMT2, IGIP, RIPK3, FN3K, SLC25A4, GOT2, SBDS, SDHB, SLFN11, EIF4E3, PPP1R15A, MAP3K14, NDUFB10, SLC12A7, HHATL, DUSP22, BTNL9,
CXCL2, GOLGA8J, MOB3C, ARHGEF15, EGR2, GPR4, CD74, TMEM273, SCARF1, PCOLCE2, MMRN2, DOCK6, CNNM4, EDNRB, CDC42EP4, BABAM2, GPAT3, KCTD9, IFI44, NDUFC1, TMEM143, SDHA, DNAJA4, FUT1, EFCC1,
PARVB, MSRA, GIMAP5, ETS2, AQP1, CRY2, ABLIM3, CBX7, CH507-9B2.1, PPP1R13L, TXNIP, OTUD1, EZH1, ADI1, A4GALT, CLEC1A, CD300LG, ISCA1, TAPBPL, TIMMDC1, ZFP36L2, REEP5, LHX6, EPAS1, MRPL24,
ACSS1, DAZAP2, MARCHF2, BCL7B, SUCLG2, TSPYL2, POU6F1, LHFPL6, TP53INP2, PALMD, TIMM21, ACOT2, LPL, SOX10, VAMP2, RAB6B, ECHDC2, SH3GL1P3, RASIP1, PLXDC1, ANKH, HAX1, TMEM9B, GALNT18, EMP1,
C6orf136, RILP, MLX, GAS7, TINAGL1, ETFRF1, MYOZ2, COX4I1, ENTPD6, TNFSF12, NDUFA10, HLA-DRA, BSG, HSPA12B, MEF2D, CLEC14A, BORCS7, SCARA5, PERM1, SERPINB6, ANKRD29, WDR45, NDUFAF4, ACO2, SLC4A3,
MGLL, FBXW4, CDH19, TRIM69, CCDC68, EPN2, PRXL2C, PEBP4, APOL3, TMBIM4, CD36, COX6A2, AQP7, UBE2QL1, CIMAP1B, ICAM2, ACSS2, NOAZFP, SLC41A1, GALNT16, TRAK1, RSAD1, DUSP3, CASKIN2, PRKACA,
TMEM204, HLA-DMA, TMEM109, HPCAL1, LRRC10B, RETREG1, PTP4A3, SCHIP1, SYPL1, TMEM205, INPP5K, GOT1, SLC52A3, LDAF1, PPP1R12C, DPT, ATPAF1, MPZ, CYP4V2, PDK4, SEMA3G, FAM50B, SH2D3C, NHERF2, SYNPO,
ANXA11, HIBADH, PARP9, THEMIS2, RASGRP2, PDHA1, IQSEC1, ITM2A, CCL4, SLC25A30, OSBPL1A, GHITM, ADRB1, ADGRG1, ITM2B, NFS1, CHST7, FXYD1, MYZAP, MTERF3, NFKBIA, SESN1, NR4A3, LGALS3BP, NR0B2
